Organism: Homo sapiens
Source: ChEA3 tissue library, adipose
Content: genes co-expressed with the factor in samples of this tissue

Co-expressed genes (300):
ZNF776 TBL1XR1 SCAF11 BRWD1 ZNF680 KANSL1L ZNF626 CYP2R1 UBR3 PIKFYVE MKLN1 SENP6 ZNF708 ZBTB44 VPS13C USP45 MON2 ZNF181 THAP6 ARMC2 ZBTB34 BTBD8 TOGARAM1 BLTP1 ZNF441
KLHL24 ATE1 MAP3K2 DCP2 RBAK N4BP2L2 DMXL1 TMED8 SPG11 ZNF107 ZNF780B ZNF292 ZNF75D TBC1D12 VPS13A POLK ZNF621 ATF7IP HCFC2 APPBP2 TMEM106B SETX ATG2B MBTD1 INTS2
PGBD2 DDX6 TASOR FOXN2 SNX18P12 ZNF354C PGGT1B RIF1 HEMK2 APOL6 CHD9 DNAJC24 ZC3H11A KLHL28 ARPP19 DZIP3 DNAJB14 CLASP2 ZBTB37 FMO5 ATL3 ARB2A PCNX1 APLF TRAF6
PTAR1 ELK4 DOCK11 DENND4C CTD-2245F17.3 GCFC2 TTC21B MARCHF6 SECISBP2L ANGEL2 RB1CC1 ZNF624 ZNF197 CEP162 WASHC4 DENND1B DDHD1 AKAP10 XRN1 ZBTB41 TMEM161B ZNF451 ZNF780A ZNF770 KIDINS220
ZNF24 AKAP11 ZNF17 PTPN4 HIPK3 RBMS3 ABCA10 PDS5A CRYBG3 ZNRF2 ARHGAP5 RP11-526D8.11 ZFYVE16 RMND5A ZNF841 PPP6R3 ARL5A ZBTB10 NUDT13 SPATA7 LNPEP TUBGCP5 FAM217B LTN1 MIS18BP1
ATF2 AVL9 VEZT RELCH MLH3 KRIT1 ARHGAP29 ATAD2B PKN2 ZDHHC21 C6orf163 XPO4 THUMPD1 ZNF84 B4GALNT2 ITCH FBXL4 ANO6 ZNF542P FGD4 BRAF LMBRD2 CUL5 SLC2A3P2 PIK3C2A
ZNF484 ZNF615 CAPS2 RNASEL TIGD1 SGK3 SNRPGP4 FRYL ZMYM5 CDKL3 UBR5 RP11-1264N5.1 ZBTB1 FANCM SOCS4 SHOC1 LOC100421166 ZNF418 CAPN7 RP11-632K20.7 EXOC8 TRIM23 DICER1 ATM ZNF12
TEX35 SNX14 KATNBL1 PIK3CA ZNF417 ZBTB11 GCSAML FBXO38 ZNF736 ALG10B WDR5B AL354822.1 CDK13 PHACTR2 PRDM5 KDM4C ZNF224 RP11-749H20.3 NSD3 FPGT RNF217 ZNF676 SCAI OXR1 LYST
ZNF429 CLOCK SAMD8 SNTB2 ARHGAP12 ACAP2 ZNF808 GPR155 PUS10 MAPK8 INO80D COA1 CMTR2 UBR2 VCPIP1 ZNF280D ZNF649 PTPDC1 STAU2 GTPBP10 YAF2 DIS3 SWT1 HERC1 ZNF148
PHC3 PFN1P2 ALPK1 ELF2 HELZ KDM5A MSH3 ABCA6 SYDE2 KIAA0825 EIF4EBP2 SLC30A4 TRAPPC3L MCM9 MFSD8 RAB3GAP2 NPAT SLC5A3 ATF7IP2 ZNF195 AGBL3 N4BP2 PWWP2A ZKSCAN8 UBE3A
ABCA5 PCMTD1 RP1-224A6.8 PCBD2 CILK1 TRIP12 BBIP1 PLEKHA8 DCAF17 ABHD13 CCDC7 AGTPBP1 DPP8 ZNF420 AC073850.6 MAN1A2 CEP120 PZP CPLANE1 DOP1A RAB33B SP1 ERCC6L2 SHPRH ZNF136
KRR1 ZMYM6 SLC35A5 SMAD4 AC004076.7 ZNF507 AC008914.1 USP47 RP3-415N12.1 DCUN1D4 ATP6V1C1 CASD1 RNF170 ZNF264 ZHX1 RP11-578F21.1 EFCAB13 BNIP2 ICE1 TEAD1 MIB1 HEATR5B FAM185BP PUS7L PALS1

Transcription factor: ZNF235 (zinc finger protein 235)
